# positive regulation of phagocytosis, engulfment (GO:0060100)

Organism: Caenorhabditis elegans
Source: WormEnrichr library Coexpression Predicted GO Biological Process 2018
Set type: genes predicted for the term from their co-expression with genes already linked to it

Genes (200):
ssl-1, nsy-1, rpm-1, gon-2, hpo-11, sel-2, egl-4, lin-13, sax-7, F55F10.1, eel-1, daf-2, pqn-80, syd-2, let-23, sel-8, W07E11.1, pifk-1A, hecd-1, atg-2, gcy-28, egl-27, zoo-1, pezo-1, uso-1,
ubr-1, vps-15, sfa-1, F54D1.6, ced-1, ver-3, rbc-1, dlg-1, gap-3, pek-1, ncl-1, rsks-1, chc-1, gex-2, nhx-4, plx-1, tol-1, lgl-1, snf-6, lin-59, ptp-3, mnk-1, unc-33, snx-27, pod-2,
tat-5, zfp-1, sca-1, cpt-1, daf-1, ego-2, atg-9, catp-1, unc-44, sma-1, tub-2, hmp-1, ogt-1, egl-10, ebax-1, ten-1, cebp-1, sdc-3, F46F11.1, prp-8, vab-10, unc-34, ints-1, pad-1, spl-3,
hmr-1, agef-1, epg-5, bet-1, mrp-1, par-1, epi-1, ipla-2, nhl-2, sqst-1, ulp-4, mrp-6, lam-2, daf-15, rme-8, tbc-9, set-16, dnc-1, ubr-5, trr-1, agl-1, dhc-1, lpd-3, unc-40, cdk-12,
R08F11.1, let-363, sam-10, rde-12, mtm-3, ppk-3, gck-4, unc-16, vps-54, dpy-22, egl-8, clr-1, cogc-1, unc-26, egl-19, sax-3, cmtr-1, magi-1, unc-116, mrp-5, spk-1, nxf-1, ttc-7, pat-3, mrp-2,
smg-1, afd-1, cyld-1, let-765, emb-30, mrck-1, cdh-4, ncr-1, clp-4, xrn-1, anc-1, vps-11, fcho-1, met-2, vhp-1, rin-1, tln-1, mca-3, nog-1, frm-1, lrp-2, sptf-3, dcp-66, sek-1, phkb-1,
hipr-1, hda-4, dhhc-8, unc-68, let-526, xpo-1, F10G7.10, mel-28, rabx-5, cbp-1, piki-1, lat-1, alx-1, dpy-27, vab-1, tftc-1, sax-2, rrf-2, src-1, hgap-2, vps-13D, depd-5, apc-17, lrk-1, fzr-1,
dys-1, sma-9, rle-1, unc-70, shn-1, daf-8, phka-1, rbr-2, sup-37, cnt-2, unc-73, klc-2, etr-1, ddl-2, wnk-1, pac-1, cand-1, spc-1, sur-2, csk-1, let-711, tbc-14, vps-50, snrp-200, ama-1
